GO term: podocyte differentiation
Species: Danio rerio
Database: Gene Ontology annotations
Description: The process in which a relatively unspecialized cell acquires specialized features of a glomerular visceral epithelial cell. A glomerular visceral epithelial cell is a specialized epithelial cell that contains 'feet' that interdigitate with the 'feet' of other glomerular epithelial cells.
Identifier: GO:0072112
Synonyms: glomerular visceral epithelial cell differentiation
Parent terms: is a renal filtration cell differentiation; is a glomerular epithelial cell differentiation
Child terms with annotated genes: podocyte development (24); podocyte cell fate commitment (1)
Aspect: biological process
Evidence codes: IMP mutant phenotype

Genes annotated directly (1):
- osr1 (odd-skipped related transcription factor 1): acts upstream of or within, IMP PMID:24722440

Further genes annotated to more specific terms (23):
- anln (anillin, actin binding protein)
- apol1 (apolipoprotein L1)
- brca2 (BRCA2 DNA repair associated)
- clvs2 (clavesin 2)
- coq8b (coenzyme Q8B)
- foxc1a (forkhead box C1a)
- gla (galactosidase, alpha)
- glcci1b (glucocorticoid induced 1b)
- hand2 (heart and neural crest derivatives expressed 2)
- inf2 (inverted formin 2)
- iqgap2 (IQ motif containing GTPase activating protein 2)
- kank2 (KN motif and ankyrin repeat domains 2)
- kirrel2 (kirre like nephrin family adhesion molecule 2)
- kmo (kynurenine 3-monooxygenase)
- lmx1bb (LIM homeobox transcription factor 1, beta b)
- mpped2 (metallophosphoesterase domain containing 2b)
- myh9a (myosin, heavy chain 9a, non-muscle)
- prkceb (protein kinase C, epsilon b)
- shroom3 (shroom family member 3)
- slc43a1a (solute carrier family 43 member 1a)
- srgap2 (SLIT-ROBO Rho GTPase activating protein 2)
- thsd7aa (thrombospondin, type I, domain containing 7Aa)
- tyro3 (TYRO3 protein tyrosine kinase)
